# developmental delay with sleep apnea

Organism: Caenorhabditis elegans
Source: Alliance of Genome Resources disease annotations
Evidence codes: IEA electronic annotation

An autosomal dominant intellectual developmental disorder characterized by hypotonia, global developmental delay, central and/or obstructive sleep apnea, and feeding difficulties that has material basis in heterozygous mutation in the KCNK3 gene on chromosome 2p23.

Associated genes (2):
- twk-20 (Two pore potassium channel protein sup-9): implicated via orthology, IEA based on KCNK3 (Hsa)
- sup-9 (Two pore potassium channel protein sup-9): implicated via orthology, IEA based on KCNK3 (Hsa)

Identifier: DOID:0070717
Synonyms: DDSA
Parent terms: is a autosomal dominant intellectual developmental disorder
